SF-21_cell
Homo sapiens, Enrichr library Jensen TISSUES

Set type: genes or proteins expressed in a tissue or cell type
Resource: http://tissues.jensenlab.org/

Genes (11):
CCAR1, FAM120C, GLUD2, HCFC1, PALS2, RPL37A, TENM1, TRV-AAC1, TRV-CAC1, TSSK3, URB1
